Organism: Homo sapiens
Source: miEAA, miRPathDB GO Molecular function mature

microRNAs (1):
hsa-miR-342-3p

microRNA set: FFAT motif binding
